microRNA set: negative regulation of necrotic cell death (GO:0060547)
Species: Mus musculus
Database: miEAA, GO Annotations indirect mature

microRNAs (13):
mmu-miR-3473a, mmu-miR-384-3p, mmu-miR-375-3p, mmu-miR-185-5p, mmu-miR-712-5p, mmu-miR-343, mmu-miR-741-3p, mmu-miR-674-5p, mmu-miR-882, mmu-miR-3072-3p, mmu-miR-124-3p, mmu-miR-3473d, mmu-miR-714
